# RISC complex

Organism: Homo sapiens
Source: Enrichr library Jensen COMPARTMENTS
Set type: proteins located in a subcellular compartment
Resource: http://compartments.jensenlab.org/

Genes (9):
- AGO2 (argonaute RISC catalytic component 2)
- AGO3 (argonaute RISC catalytic component 3)
- AGO4 (argonaute RISC component 4)
- DCP2 (decapping mRNA 2)
- DDX6 (DEAD-box helicase 6)
- EIF4E (eukaryotic translation initiation factor 4E)
- LIMD1 (LIM domain containing 1)
- SND1 (staphylococcal nuclease and tudor domain containing 1)
- TARBP2 (TARBP2 subunit of RISC loading complex)
